# R3BL

Organism: Caenorhabditis elegans
Source: WormBase anatomy annotations

Post-embryonic cell of pedigree V6L.papppapa, male sensory rays, neuron, darkly staining tip, open to outside.

Genes expressed here (35):
- pkd-2 (Polycystin-2): WBPaper00003680; WBPaper00004854; WBPaper00024944; 3 more
- stam-1 (Signal transducing adapter molecule 1): WBPaper00030801
- unc-130 (Forkhead box protein unc-130): WBPaper00004380
- cwp-5 (Coexpressed With Polycystins): WBPaper00036024
- chn-1 (E3 ubiquitin-protein ligase CHIP): uncertain, WBPaper00006537
- bas-1 (Aromatic-L-amino-acid decarboxylase): uncertain, WBPaper00024422
- nhr-22 (Nuclear hormone receptor family member nhr-22): uncertain, WBPaper00006194
- nphp-1 (Nephrocystin-1-like protein): WBPaper00025076
- mab-3 (Protein male abnormal 3): WBPaper00004324
- mab-21 (Protein male abnormal 21): WBPaper00004801
- eat-20 (Abnormal pharyngeal pumping eat-20): WBPaper00003907
- che-13 (Intraflagellar transport protein che-13): WBPaper00005786
- mec-6 (Mechanosensory abnormality protein 6): WBPaper00005591
- arl-6 (ADP-ribosylation factor-like protein 6): WBPaper00024444
- gly-2 (Alpha-1,6-mannosylglycoprotein 6-beta-N-acetylglucosaminyltransferase): WBPaper00005377
- arl-13 (ADP-ribosylation factor-like protein 13B): WBPaper00024444
- hsp-43 (SHSP domain-containing protein): uncertain, WBPaper00004387
- sop-3 (Mediator complex subunit 1;Mediator of RNA polymerase II transcription subunit 1.1): WBPaper00004616
- atp-2 (ATP synthase subunit beta, mitochondrial): WBPaper00024944
- ins-2 (putative insulin-like peptide beta-type 2): WBPaper00004623
- osm-9 (Ion transport domain-containing protein): WBPaper00031243
- bbs-5 (BBSome complex member bbs-5): WBPaper00013451
- eff-1 (Protein kinase domain-containing protein): uncertain, WBPaper00005122
- mab-20 (Semaphorin-2A): WBPaper00003939
- unc-18 (Acetylcholine regulator unc-18): uncertain, WBPaper00028400
- che-2 (WD_REPEATS_REGION domain-containing protein): WBPaper00003761
- egl-2 (Potassium voltage-gated channel protein eag): uncertain, WBPaper00003771
- pdfr-1 (Calcitonin receptor-like protein 1): uncertain, WBPaper00031656
- rcan-1 (Calcipressin-like protein): uncertain, WBPaper00005829
- osm-5 (Intraflagellar transport protein 88 homolog): WBPaper00004603
- klp-6 (Kinesin-like protein): WBPaper00025021
- nphp-4 (uncharacterized protein): WBPaper00025076
- unc-103 (Cyclic nucleotide-binding domain-containing protein;Potassium voltage-gated channel unc-103): uncertain, WBPaper00027020
- lov-1 (Location of vulva defective 1): WBPaper00003680; WBPaper00024944
- ldb-1 (LIM domain-binding protein 1;LIM interaction domain-containing protein): WBPaper00004360

Genes expressed here: WBPaper00024175 (4):
- bbs-1 (BBSome complex member BBS1)
- bbs-2 (BBSome complex member bbs-2)
- bbs-8 (Tetratricopeptide repeat protein 8)
- osm-12 (BBSome complex member bbs-7)

Genes expressed here: uncertain, WBPaper00013489 (13):
ces-2, cwp-4, tbb-4, cwp-3, egl-46, cwp-2, srw-140, hlh-10, aptf-4, cwp-1, AH6.3, twk-9, ceh-48

Identifier: WBbt:0004034
Synonyms: V6L.papppapa
Parent terms: is a post-embryonic cell; is a R3B; part of ray 3 left
